# promoter-specific chromatin binding

Organism: Canis lupus familiaris
Source: Gene Ontology annotations
Aspect: molecular function
Evidence codes: IBA biological aspect of ancestor; IEA electronic annotation; ISS sequence or structural similarity

Binding to a section of chromatin that is associated with gene promoter sequences of DNA.

Genes annotated directly (3):
- MORF4L2 (mortality factor 4 like 2): enables, IBA
- TP53 (tumor protein p53): enables, ISS; IBA
- YY1 (YY1 transcription factor): contributes to, IEA

Genes annotated directly: enables, IEA (44):
ATF2, ATF4, CHD7, DHX9, DNMT1, E2F4, EGR1, EHMT2, ERCC4, EZH2, FOSL1, FOXC2, GLI2, GTF2B, GTF2F1, HDAC1, HNF1B, HNRNPU, IKZF3, IRF3, ISL1, KAT8, KDM1A, L3MBTL2, LHX3,
MACROH2A1, MED1, MYOD1, NDN, NIPBL, NR3C1, NRL, NUP98, POU4F2, PRDM1, RBL1, RBL2, SETDB1, STAT5A, SUZ12, TRIM28, ZC3H4, ZNF609, ZNF683

Genes annotated directly: enables, IBA; IEA (7):
TP63 BMI1 TAF10 ZNF750 WDR13 PCGF2 PCGF1

Identifier: GO:1990841
Parent terms: is a chromatin binding
